Set: indices
Species: Homo sapiens
Database: Harmonizome dataset GeneRIF Biological Term Annotations
Set type: biological term
Association: gene-biological term associations from literature-supported statements describing functions of genes
Measurement: association by literature curation

Genes (93):
- RGS4 (regulator of G protein signaling 4)
- FTO (FTO alpha-ketoglutarate dependent dioxygenase)
- VDR (vitamin D receptor)
- MBD2 (methyl-CpG binding domain protein 2)
- ESR2 (estrogen receptor 2)
- NPY (neuropeptide Y)
- CRP (C-reactive protein)
- COMT (catechol-O-methyltransferase)
- BDNF (brain derived neurotrophic factor)
- CYP1A1 (cytochrome P450 family 1 subfamily A member 1)
- NPPA (natriuretic peptide A)
- UBE2C (ubiquitin conjugating enzyme E2 C)
- FZD1 (frizzled class receptor 1)
- APLN (apelin)
- IL10 (interleukin 10)
- NKX2-1 (NK2 homeobox 1)
- TMEM18 (transmembrane protein 18)
- PCNA (proliferating cell nuclear antigen)
- PCSK1 (proprotein convertase subtilisin/kexin type 1)
- MKI67 (marker of proliferation Ki-67)
- LEPR (leptin receptor)
- ADRB2 (adrenoceptor beta 2)
- NRG1 (neuregulin 1)
- CORIN (corin, serine peptidase)
- IL6 (interleukin 6)
- SEC16B (SEC16 homolog B, endoplasmic reticulum export factor)
- FOXM1 (forkhead box M1)
- CAT (catalase)
- PRRC2A (proline rich coiled-coil 2A)
- NPPB (natriuretic peptide B)
- TNFRSF11B (TNF receptor superfamily member 11b)
- TNFSF11 (TNF superfamily member 11)
- TP53 (tumor protein p53)
- AGER (advanced glycosylation end-product specific receptor)
- KCTD15 (potassium channel tetramerization domain containing 15)
- G6PD (glucose-6-phosphate dehydrogenase)
- MAPT (microtubule associated protein tau)
- ENPP1 (ectonucleotide pyrophosphatase/phosphodiesterase 1)
- TPX2 (TPX2 microtubule nucleation factor)
- NAMPT (nicotinamide phosphoribosyltransferase)
- HP (haptoglobin)
- NEK7 (NIMA related kinase 7)
- CD40LG (CD40 ligand)
- FGF2 (fibroblast growth factor 2)
- SLC16A1 (solute carrier family 16 member 1)
- SELE (selectin E)
- CDKN2A (cyclin dependent kinase inhibitor 2A)
- TNNI3 (troponin I3, cardiac type)
- PTH (parathyroid hormone)
- MGAT1 (alpha-1,3-mannosyl-glycoprotein 2-beta-N-acetylglucosaminyltransferase)
- RAD9A (RAD9 checkpoint clamp component A)
- ITGAL (integrin subunit alpha L)
- HFE (homeostatic iron regulator)
- CDT1 (chromatin licensing and DNA replication factor 1)
- GHRL (ghrelin and obestatin prepropeptide)
- MBD4 (methyl-CpG binding domain 4, DNA glycosylase)
- TNFSF12 (TNF superfamily member 12)
- CCND1 (cyclin D1)
- RETN (resistin)
- MELK (maternal embryonic leucine zipper kinase)
- MTMR9 (myotubularin related protein 9)
- PPARG (peroxisome proliferator activated receptor gamma)
- CRYAB (crystallin alpha B)
- LEP (leptin)
- ADIPOQ (adiponectin, C1Q and collagen domain containing)
- TCN2 (transcobalamin 2)
- MPL (MPL proto-oncogene, thrombopoietin receptor)
- UCP3 (uncoupling protein 3)
- HACD3 (3-hydroxyacyl-CoA dehydratase 3)
- TIMP2 (TIMP metallopeptidase inhibitor 2)
- ESR1 (estrogen receptor 1)
- IL1B (interleukin 1 beta)
- SOD2 (superoxide dismutase 2)
- UCP2 (uncoupling protein 2)
- TNFRSF1A (TNF receptor superfamily member 1A)
- CALCA (calcitonin related polypeptide alpha)
- BGLAP (bone gamma-carboxyglutamate protein)
- SERPINA12 (serpin family A member 12)
- RBP4 (retinol binding protein 4)
- THRB (thyroid hormone receptor beta)
- CASR (calcium sensing receptor)
- ADRB3 (adrenoceptor beta 3)
- FPR1 (formyl peptide receptor 1)
- GHSR (growth hormone secretagogue receptor)
- PLK1 (polo like kinase 1)
- PPARGC1A (PPARG coactivator 1 alpha)
- VEGFA (vascular endothelial growth factor A)
- SH2B1 (SH2B adaptor protein 1)
- TSPO (translocator protein)
- TNF (tumor necrosis factor)
- PNPLA3 (patatin like domain 3, 1-acylglycerol-3-phosphate O-acyltransferase)
- EDN1 (endothelin 1)
- MMP9 (matrix metallopeptidase 9)
